psoriatic arthritis
Homo sapiens, DISEASES (Jensen lab), knowledge channel; confidence from 1 to 5

An arthritis that is characterized by joint inflammation that usually occurs in combination with psoriasis.

Identifier: DOID:9008
Synonyms: arthritic psoriasis; arthritis psoriatica; arthropathic psoriasis; Psoriasis Arthropathica; psoriatic arthropathy
Parent terms: is a autoimmune disease of skin and connective tissue; is a spondyloarthropathy; is a primary immunodeficiency disease; is a arthritis; is a psoriasis

Genes annotated directly: confidence 5, MedlinePlus (8):
- CARD14 (caspase recruitment domain family member 14)
- HLA-B (major histocompatibility complex, class I, B)
- HLA-C (major histocompatibility complex, class I, C)
- HLA-DRB1 (major histocompatibility complex, class II, DR beta 1)
- IL12B (interleukin 12B)
- IL13 (interleukin 13)
- IL23R (interleukin 23 receptor)
- TRAF3IP2 (TRAF3 interacting protein 2)
